Organism: Mus musculus (genes given as human orthologs)
Source: Harmonizome dataset MPO Gene-Phenotype Associations
Set type: phenotype
Association: gene-phenotype associations from phenotyping studies of knockout mice
Measurement: association by various assays depending on phenotype

Genes (53):
ATM BCL3 CCR7 CCRL2 CD3G CD40LG CORO1A CTLA4 CYTIP DCLRE1C DOCK2 EEF1A2 FLT3 FLT3LG FOXN1 FPR2 GALNT1 GIMAP1-GIMAP5 ICOS IGHM IL15 IL15RA IL2RG IL34 IL7
IL7R ITGAL ITGB2 JAK3 KMT2E LBR LCP2 MYC NCKAP1L NEDD9 NFATC3 NLK PIK3CD PRKDC RAG2 SATB1 SELL SGPL1 SIT1 SLC35C1 TNF TNFSF13B TNFSF15 TRAT1 XRCC5
XRCC6 ZAP70 ZEB1

Set: small lymph nodes
Underdevelopment of the lymph nodes. (Human Phenotype Ontology, HP_0002732)
Link: http://www.informatics.jax.org/searches/Phat.cgi?id=MP:0002217
